Cell type: T cells, Placentas
Species: Homo sapiens
Database: singleCellBase
Subtypes: T-lymphocyte cells
Papers: Integrative single-cell and cell-free plasma RNA transcriptomics elucidates placental cellular dynamics
Tissue: Placentas

Markers, PMID 28830992 (2):
CD3G, GZMA
